Organism: Mus musculus
Source: singleCellBase
Tissue: Embryonic fibroblasts

Markers, PMID 30712874 (29):
Msantd5f9, Omt2a, BB287469, 1600025M17Rik, Usp17lc, Zscan4f, Eif1ad3, Gm4971, Omt2b, Spopfm2, Obox3, Gm1995, Zscan5b, Eif1ad8, Zfp707, Selenos, Tdpoz9, Gm11544, Msantd5f6, Usp17lb, Eif1ad4, Cdkn2d, Eif1ad15, Gm4850, Msantd5f1,
Gm4303|Gm4305|Gm4307, Eif1ad7, Pramel24, Ube2d2a

Cell type: Two c (2c), Embryonic fibroblasts
Papers: Optimal-Transport Analysis of Single-Cell Gene Expression Identifies Developmental Trajectories in Reprogramming
